Organism: Homo sapiens
Source: miEAA, miRTarBase mature

microRNAs (2):
- hsa-miR-877-3p
- hsa-miR-92a-3p

microRNA set: TRAPPC11
